GO term: zinc ion transmembrane transport
Species: Aspergillus nidulans FGSC A4
Database: Gene Ontology annotations
Description: A process in which a zinc II ion is transported from one side of a membrane to the other by means of some agent such as a transporter or pore.
Identifier: GO:0071577
Synonyms: zinc II ion transmembrane transport; zinc ion membrane transport; zinc transmembrane transport
Parent terms: is a zinc ion transport; is a monoatomic cation transmembrane transport
Child terms with annotated genes: zinc ion import into organelle (2); zinc ion import across plasma membrane (2)
Aspect: biological process
Evidence codes: IBA biological aspect of ancestor; IEA electronic annotation

Genes annotated directly (2):
- zrfA (high-affinity Zn(2+) transporter ZRT1): involved in, IEA
- zrfB (low-affinity Zn(2+) transporter ZRT2): involved in, IEA

Genes annotated directly: involved in, IBA (6):
ANIA_01795 ANIA_07673 ANIA_10203 ANIA_10876 zrfC zrfD

Further genes annotated to more specific terms (2):
- ANIA_05347 (metal cation transporter MSC2)
- ANIA_01076 (Zn(2+) transporter ZRG17)
